Organism: Rattus norvegicus
Source: miEAA, GO Annotations indirect mature

microRNAs (10):
rno-let-7a-5p, rno-miR-107-3p, rno-miR-18a-5p, rno-miR-206-3p, rno-miR-21-5p, rno-miR-29a-3p, rno-miR-320-3p, rno-miR-378a-3p, rno-miR-433-3p, rno-miR-499-5p

microRNA set: response to alkaloid (GO:0043279)
